Term: neurodegeneration with brain iron accumulation 4
Species: Homo sapiens
Database: DISEASES (Jensen lab), knowledge channel; confidence from 1 to 5
Description: A neurodegeneration with brain iron accumulation that has material basis in autosomal recessive inheritance of mutation in the C19orf12 gene on chromosome 19q12.
Identifier: DOID:0110738
Synonyms: MITOCHONDRIAL PROTEIN-ASSOCIATED NEURODEGENERATION; MPAN; NBIA4; NBIA due to C19orf12 mutation; neurodegeneration with brain iron accumulation due to C19orf12 mutation; neurodegeneration with brain iron accumulation type 4
Parent terms: is a autosomal recessive disease; is a neurodegeneration with brain iron accumulation

Genes annotated directly (1):
- C19orf12 (chromosome 19 open reading frame 12): confidence 5, MedlinePlus
